# Paratyphoid fever

Organism: Homo sapiens
Source: Enrichr library Jensen DISEASES
Set type: genes associated with a disease
Resource: http://diseases.jensenlab.org/

Genes (9):
RHOG, PACRG, CD79A, NPL, MCFD2, PURB, H1-3, SUMF2, H1-1
